# pnr (pannier)

Organism: Drosophila melanogaster
Source: TFLink, small-scale evidence

Targets (5):
- Mef2 (Myocyte enhancer factor 2): electrophoretic mobility shift assay [REDfly]; PMID 9732552, 20965965
- Hand (hand): electrophoretic mobility shift assay [REDfly]; PMID 15975941, 20965965
- Ance (Angiotensin converting enzyme): electrophoretic mobility shift assay [REDfly]; PMID 20965965, 29030610
- ara (araucan): experimental interaction detection [REDfly]; PMID 20965965, 17329358
- caup (caupolican): experimental interaction detection [REDfly]; PMID 20965965, 17329358
